Disease: Congenital hypoplasia of kidney
Species: Homo sapiens
Database: DisGeNET, all sources
UMLS: C0266295
Class: Congenital Abnormality

Score 0.1 to 0.3 (84):
PAX2, ROBO2, JAG1, ARVCF, ATRX, COMT, DHCR7, ELN, GLI3, GP1BB, GTF2I, HSPA9, LIMK1, LRP4, MCM5, MUC1, NFIA, NOTCH2, PBX1, PDE6D, PTCH1, RAD21, RARB, REN, RFC2,
RREB1, SALL1, SKIC2, TBX1, TBX3, HIRA, UFD1, CLIP2, XRCC4, HMGA2, NAA10, TRRAP, DCHS1, KYNU, BAZ1B, TBX18, GTF2IRD1, SEC24C, SKIC3, SEMA3E, KIF14, TXNL4A, PUF60, GRIP1, HAAO,
KAT6B, LEMD3, TBL2, INTU, GEMIN4, MLXIPL, DACT1, MBTPS2, PRMT7, BCOR, NCAPG2, RMND1, DYNC2I1, RFWD3, CEP55, FANCI, CHD7, SALL4, ARID1B, WDR35, IFT80, WDR19, PIEZO2, STRA6, FAT4,
DYNC2H1, FRAS1, ARL6, DYNC2I2, B3GLCT, CEP120, JMJD1C, FREM2, RNU4ATAC

Score below 0.1, mostly text-mined (12):
- HNF1B (HNF1 homeobox B)
- CD68 (CD68 molecule)
- EBF1 (EBF transcription factor 1)
- FGF7 (fibroblast growth factor 7)
- FGF10 (fibroblast growth factor 10)
- FGFR2 (fibroblast growth factor receptor 2)
- GATA3 (GATA binding protein 3)
- KMT2A (lysine methyltransferase 2A)
- SOX9 (SRY-box transcription factor 9)
- ZPR1 (ZPR1 zinc finger)
- SOX8 (SRY-box transcription factor 8)
- WNT4 (Wnt family member 4)
